# negative regulation of cell-substrate adhesion

Organism: Homo sapiens
Source: miEAA, miRPathDB GO Biological process mature

microRNAs (16):
- hsa-miR-1-3p
- hsa-miR-145-5p
- hsa-miR-148a-3p
- hsa-miR-152-3p
- hsa-miR-182-5p
- hsa-miR-193a-3p
- hsa-miR-200b-3p
- hsa-miR-200c-3p
- hsa-miR-205-5p
- hsa-miR-22-3p
- hsa-miR-23b-3p
- hsa-miR-27b-3p
- hsa-miR-29b-3p
- hsa-miR-29c-3p
- hsa-miR-31-5p
- hsa-miR-492
